Organism: Homo sapiens
Source: miEAA, miRTarBase mature

microRNAs (62):
hsa-miR-122-5p, hsa-miR-1297, hsa-miR-1304-3p, hsa-miR-1307-3p, hsa-miR-1587, hsa-miR-193b-3p, hsa-miR-194-3p, hsa-miR-26a-5p, hsa-miR-26b-5p, hsa-miR-3135b, hsa-miR-3190-5p, hsa-miR-3620-5p, hsa-miR-3652, hsa-miR-3672, hsa-miR-3926, hsa-miR-4252, hsa-miR-4284, hsa-miR-4430, hsa-miR-4465, hsa-miR-4486, hsa-miR-4492, hsa-miR-4498, hsa-miR-4638-5p, hsa-miR-4649-5p, hsa-miR-4656,
hsa-miR-4675, hsa-miR-4741, hsa-miR-4746-3p, hsa-miR-4772-3p, hsa-miR-4786-5p, hsa-miR-4793-3p, hsa-miR-484, hsa-miR-5001-3p, hsa-miR-5001-5p, hsa-miR-504-3p, hsa-miR-508-5p, hsa-miR-532-3p, hsa-miR-548s, hsa-miR-6134, hsa-miR-6499-3p, hsa-miR-6512-3p, hsa-miR-661, hsa-miR-662, hsa-miR-6720-5p, hsa-miR-6729-5p, hsa-miR-6741-3p, hsa-miR-6778-3p, hsa-miR-6791-3p, hsa-miR-6829-3p, hsa-miR-6829-5p,
hsa-miR-6836-3p, hsa-miR-6849-3p, hsa-miR-6864-3p, hsa-miR-6890-3p, hsa-miR-7162-3p, hsa-miR-762, hsa-miR-766-3p, hsa-miR-769-5p, hsa-miR-7703, hsa-miR-7854-3p, hsa-miR-92a-3p, hsa-miR-939-3p

microRNA set: ORC6
